# lysosome fission

Organism: Mus musculus
Source: Gene Ontology annotations
Aspect: biological process
Evidence codes: IEA electronic annotation; ISO sequence orthology; ISS sequence or structural similarity

The process by which lysosomes undergo budding and fission to maintain their steady-state number, shape, size, composition and function, and to accomplish regeneration.

Genes annotated directly (1):
- Mroh1 (maestro heat-like repeat family member 1): involved in, ISS; IEA; ISO

Identifier: GO:0170064
Parent terms: is a organelle fission
